PMC7958140-13073 2021 859 MOESM16 ESM.xlsx-Two fold-Up Two Fold At 48 Hours ER Stress Resopnse Unfolded Protein Response
Homo sapiens, Enrichr library Rummagene signatures

Study: PMC7958140
Set type: gene sets mined from supplementary tables of open-access papers
Resource: https://rummagene.com/

Labelled up (16):
HYOU1, PDIA4, FICD, HERPUD1, DNAJB9, HSPA5, IFRD1, DCLK1, SLC2A13, IFIT2, MAP2K3, PLCH1, PIR, CCT6B, SLC5A3, ARPIN
